Organism: Homo sapiens
Source: GenCC gene-disease validity submissions

Genes (1):
- KRT10 (keratin 10): moderate (autosomal recessive, Ambry Genetics); strong (autosomal recessive, PanelApp Australia) PMID:16505000 PMID:18219278

Disease: epidermolytic hyperkeratosis 2B, autosomal recessive
Identifier: MONDO:0700245
